Phenotype: decreased serine import
Species: Schizosaccharomyces pombe
Database: PomBase single-locus phenotype annotations
Description: A cellular process phenotype observed in the vegetative growth phase of the life cycle in which the import of serine into the cell occurs to a lower extent than normal.
Identifier: FYPO:0001595
Synonyms: decreased L-serine import; decreased L-serine import across plasma membrane; decreased serine import during vegetative growth; decreased serine import into cell; decreased serine uptake; reduced serine import
Parent terms: is a decreased amino acid import during vegetative growth; is a abnormal serine import

Genes whose perturbation gives this phenotype (1):
- avt5 (vacuolar amino acid transmembrane transporter Avt5): avt5delta (deletion, Substance quantification) PMID:20388511
